GO term: negative regulation of late endosome to lysosome transport
Species: Canis lupus familiaris
Database: Gene Ontology annotations
Description: Any process that stops, prevents or reduces the frequency, rate or extent of late endosome to lysosome transport.
Identifier: GO:1902823
Synonyms: down regulation of late endosome to lysosome transport; down-regulation of late endosome to lysosome transport; downregulation of late endosome to lysosome transport
Parent terms: is a regulation of late endosome to lysosome transport; is a negative regulation of vacuolar transport
Regulates: negatively regulates late endosome to lysosome transport
Aspect: biological process
Evidence codes: IEA electronic annotation

Genes annotated directly (1):
- VPS35 (VPS35 retromer complex component): involved in, IEA
